Organism: Caenorhabditis elegans
Source: WormEnrichr library GO Biological Process GeneRIF
Set type: genes linked to the term through PubMed papers that mention both

Genes (47):
- lem-3 (Ankyrin repeat and LEM domain-containing protein 1 homolog)
- pinn-1 (Peptidyl-prolyl cis-trans isomerase)
- sax-7 (Fibronectin type-III domain-containing protein;Neuroglian)
- sydn-1 (Synaptic defective enhancer 1)
- sas-7 (Spindle assembly abnormal protein 7)
- dpy-28 (Condensin complex subunit 1)
- gck-1 (Germinal center kinase 1;non-specific serine/threonine protein kinase)
- mapk-15 (Mitogen-activated protein kinase 15)
- unc-6 (Netrin unc-6)
- haf-4 (ABC-type antigen peptide transporter)
- let-99 (Protein let-99)
- ire-1 (Serine/threonine-protein kinase;non-specific serine/threonine protein kinase)
- lgl-1 (Lethal giant larvae homologue 2 domain-containing protein)
- cccp-1 (CARD domain-containing protein)
- myrf-1 (Myelin regulatory factor homolog 1, N-terminal)
- smn-1 (Tudor domain-containing protein)
- mbk-1 (Dual specificity tyrosine-phosphorylation-regulated kinase mbk-1)
- npp-14 (Nuclear pore complex protein 14)
- sid-3 (Tyrosine-protein kinase sid-3)
- eff-1 (Protein kinase domain-containing protein)
- dlk-1 (Mitogen-activated protein kinase kinase kinase dlk-1)
- cebp-1 (CCAAT/enhancer-binding protein homolog 1)
- vpr-1 (Major sperm protein)
- dlc-1 (Dynein light chain 1, cytoplasmic)
- dpy-26 (Condensin complex subunit dpy-26)
- vps-34 (Phosphatidylinositol 3-kinase catalytic subunit type 3)
- smcl-1 (Structural maintenance of chromosomes-like protein 1)
- cho-1 (High-affinity choline transporter 1)
- act-1 (Actin-1)
- dat-1 (Sodium-dependent dopamine transporter)
- pkd-2 (Polycystin-2)
- dapk-1 (Death-associated protein kinase dapk-1;non-specific serine/threonine protein kinase)
- tbc-2 (PH domain-containing protein)
- ced-3 (Cell death protein 3 subunit p17)
- cdc-42 (Cell division control protein 42 homolog)
- daf-2 (Insulin-like receptor subunit beta;Protein kinase domain-containing protein;receptor protein-tyrosine kinase)
- dpy-27 (Chromosome condensation protein dpy-27)
- plk-1 (Serine/threonine-protein kinase plk-1)
- vab-10 (Calponin-homology (CH) domain-containing protein;GAR domain-containing protein;Microtubule-actin cross-linking factor 1;Nesprin-1;Spectrin beta chain)
- clk-1 (NADPH-dependent 3-demethoxyubiquinone 3-hydroxylase, mitochondrial)
- atg-9 (Autophagy-related protein 9)
- rab-10 (Ras-related protein Rab-10)
- rab-5 (small monomeric GTPase)
- enu-3.1 (ENhancer of Uncoordination)
- spd-2 (Spindle-defective protein 2)
- myrf-2 (Myelin regulatory factor homolog 2, N-terminal)
- ccm-3 (Programmed cell death protein 10 homolog)

Gene list: cellular protein localization (GO:0034613)
